Organism: Homo sapiens
Source: miEAA, miRTarBase mature

microRNAs (13):
hsa-miR-153-3p, hsa-miR-25-3p, hsa-miR-32-5p, hsa-miR-3622a-5p, hsa-miR-363-3p, hsa-miR-367-3p, hsa-miR-4423-3p, hsa-miR-4449, hsa-miR-4705, hsa-miR-5582-5p, hsa-miR-6834-3p, hsa-miR-92a-3p, hsa-miR-92b-3p

microRNA set: GOLGA8IP
